# mitochondrial tRNA pseudouridine(27/28) synthase activity

Organism: Gallus gallus
Source: Gene Ontology annotations
Aspect: molecular function
Evidence codes: IEA electronic annotation

Catalysis of the reaction: uridine(27/28) in mitochondrial tRNA = pseudouridine(27/28) in mitochondrial tRNA.

Genes annotated directly (1):
- PUS1 (pseudouridylate synthase 1): enables, IEA

Identifier: GO:0160153
Parent terms: is a tRNA pseudouridine synthase activity
